regulation of generation of precursor metabolites and energy
Rattus norvegicus, Gene Ontology annotations

Any process that modulates the frequency, rate or extent of the chemical reactions and pathways resulting in the formation of precursor metabolites, substances from which energy is derived, and the processes involved in the liberation of energy from these substances.

Identifier: GO:0043467
Parent terms: is a regulation of metabolic process
Regulates: regulates generation of precursor metabolites and energy
Child terms with annotated genes: regulation of glycolytic process (60); regulation of pentose-phosphate shunt (4); regulation of cellular respiration (55); regulation of fermentation (5); regulation of glycogen metabolic process (49); regulation of mitochondrial ATP synthesis coupled electron transport (9)
Aspect: biological process
Evidence codes: ISO sequence orthology

Genes annotated directly (1):
- Nkx1-1 (NK1 homeobox 1): acts upstream of or within, ISO

Genes annotated directly: involved in, ISO (6):
Chchd2 Cxxc5 Chchd2l3 Rbpj Chchd2l2 Cxxc5l1

Further genes annotated to more specific terms (151):
Ogt, Tmem135, Ppp1r3b, Hif1a, Coxfa4l2, Cisd1, Cbfa2t3, Mir1, Inpp5k, Uchl1, Cdk1, Trap1, Irs1, Il4, Eif6, Pask, Vcp, Ep300, Oas1a, Trex1, Il10rb, Ppp1r3a, Avpr1a, Ifnlr1, Shmt2,
Tnf, Hdac4, Tigar, Grb10, Abcd1, LOC120093063, Ppp1r3c, Trpv4, Mir1a-1, Mlxipl, Khk, Nupr1, Pde2a, App, Nop53, Arl2, Ppp2ca, Rhoa, Sirt3, Ide, Sirt6, Mfn2, Pfkfb3, Pomc, Apoc3,
Fmc1, Ak4, Uqcc2, P2rx7, Arnt, Jmjd8, Prkag3, Mir210, Myog, Ncor1, Mtor, Ppp1r3g, Gck, Slc4a1, Src, Ccnb1, Epm2aip1, Sorbs1, Myc, Insr, Ppargc1a, Pnpt1, Hsd11b1, Pik3ca, Mir195,
Mtch2, Prkaca, Ppp1r3f, Adcy10, Slc4a4, Slc25a33, Prkaa1, Cd36l1, Psen1, Chchd4, LOC134486712, Cavin3, Il3, Ppp1r3d, Slc25a23, Dyrk2, Htr2a, Mir15b, Dnajc15, Zbtb20, Gsk3b, Hmgb1, Ppara, Enpp1, Aldob,
Pfkfb1, Gpd1, Prkag2, Git1, Prdm16, Ppp1r3e, Flcn, Pth, Ppp1cb, Actn3, Phkb, Mif, Macroh2a1, Phka1, Park7, Ifnar1, Tp53, Irs2, Iscu, Fbp1, Trim63, Prkaa2, Akt1, Tefm, Ddit4,
Adra1b, Prkag1, Etfrf1, Pink1, Prxl2c, Stat3, Akt2, Stard7, Esrrb, Ifng, Slc2a6, Cycs, Ppif, C1qtnf2, Gfpt1, Atp7a, Zbtb7a, Igf2, Slc35a4, Cd36, Phkg2, Igf1, Ppp1ca, Opn3, Ier3,
Ins2
